Gene list: Neutrophil-specific granule deficiency
Species: Homo sapiens
Database: Enrichr library Rare Diseases AutoRIF ARCHS4 Predictions
Set type: genes associated with a disease
Resource: https://amp.pharm.mssm.edu/geneshot/

Genes (200):
ABCA7, ABTB1, AC018755.18, ADAM8, ADGRE2, ADGRE5, ADGRG3, ALOX5, AOAH, AP5B1, APBB1IP, APOBR, ARAP1, ARHGAP27, ARHGAP30, ARHGAP4, ARHGAP45, ARHGAP9, ARHGEF1, ARPC1B, ARRB2, ATG16L2, ATP2A3, BCL3, C11orf21,
C19orf38, C5AR1, CCDC88B, CCR1, CD300LB, CD4, CEACAM3, CFP, CHST11, CLEC12A, CNPY3, CORO1A, CORO7, CSF2RB, CSK, CTDSP1, CTSS, CYBA, CYBB, CYTH4, DENND3, DNM2, DOCK2, DOK3, DPEP2,
EFHD2, EHBP1L1, ELF4, ELL, EMILIN2, EVI2B, FCGRT, FCN1, FERMT3, FGR, FMNL1, FPR1, FPR2, FRAT1, GLT1D1, GMIP, GNAI2, GPSM3, GRB2, GRK2, GRK6, GRN, HCK, HCLS1, HK3,
HLA-A, HLA-B, HLA-E, HRH2, ICAM3, IFI30, IL17RA, IL6R, IMPDH1, IRAK3, ITGAM, ITGAX, ITGB2, KCNAB2, KLF13, LAPTM5, LCP1, LGALS9, LILRA2, LILRA6, LILRB2, LILRB3, LITAF, LRCH4, LRRC25,
LSP1, LYN, MAN2B1, MAP3K3, MGAT1, MSRB1, MYO1F, MYO1G, MYO9B, NADK, NBEAL2, NCF1, NCF1B, NCF1C, NCF2, NCF4, NCKAP1L, NFAM1, NLRC4, NOD2, NPL, NRROS, OAZ1, OGFR, OSCAR,
P2RY13, PADI4, PARVG, PGLYRP1, PIK3CD, PIK3R5, PILRA, PLBD1, PLCB2, PLEKHO2, PPM1M, PPP1R18, PPP6R1, PRAM1, PREX1, PRKCD, PSTPIP1, PTAFR, PTPN6, R3HDM4, RAB44, RARA, RASGRP4, RASSF5, RELT,
RETN, RGS14, RHOG, RIN3, RNF166, RPS6KA1, RXRA, S100A12, S100A9, SBNO2, SELPLG, SH3BP1, SHKBP1, SIGLEC14, SIGLEC5, SIGLEC9, SIPA1, SIRPB1, SIRPB2, SLC12A9, SLC15A3, SMAP2, SPI1, STAT6, STK40,
STX11, STXBP2, SYK, TBXAS1, TCIRG1, TGFB1, THEMIS2, TLR2, TLR8, TNFRSF1B, TNFSF13, TRAPPC14, TRIM25, TYK2, TYMP, TYROBP, UNC13D, UNC93B1, VASP, VAV1, VSIR, WAS, WIPF1, XPO6, ZDHHC18
